prostaglandin-endoperoxide synthase activity
Canis lupus familiaris, Gene Ontology annotations

Catalysis of the reaction: (5Z,8Z,11Z,14Z)-eicosatetraenoate + AH2 + 2 O2 = A + H2O + prostaglandin H2.

Identifier: GO:0004666
Parent terms: is a oxidoreductase activity, acting on paired donors, with incorporation or reduction of molecular oxygen
Aspect: molecular function
Evidence codes: IBA biological aspect of ancestor; IEA electronic annotation; ISS sequence or structural similarity

Genes annotated directly (2):
- PTGS1 (prostaglandin-endoperoxide synthase 1): enables, IEA; ISS; IBA
- PTGS2 (prostaglandin-endoperoxide synthase 2): enables, IEA
